# PMC3030591__F4

Organism: Homo sapiens
Source: Harmonizome dataset PFOCR Pathway Figure Associations 2024
Set type: pathway
Association: protein-pathway associations extracted from figures in published literature
Measurement: association by literature curation

Comparative Transcriptomic Analysis of Uveal Melanoma and Normal Uveal Melanocyte (Pathway Figure Optical Character Recognition, )

Genes (66):
- AKT1 (AKT serine/threonine kinase 1)
- AKT2 (AKT serine/threonine kinase 2)
- AKT3 (AKT serine/threonine kinase 3)
- ARRB2 (arrestin beta 2)
- ATF2 (activating transcription factor 2)
- ATF4 (activating transcription factor 4)
- BRAF (B-Raf proto-oncogene, serine/threonine kinase)
- CASP2 (caspase 2)
- CASP3 (caspase 3)
- CRKL (CRK like proto-oncogene, adaptor protein)
- DAXX (death domain associated protein)
- DUSP10 (dual specificity phosphatase 10)
- EGF (epidermal growth factor)
- ELK1 (ETS transcription factor ELK1)
- FASLG (Fas ligand)
- FGF4 (fibroblast growth factor 4)
- FOS (Fos proto-oncogene, AP-1 transcription factor subunit)
- GCK (glucokinase)
- GNA12 (G protein subunit alpha 12)
- HRAS (HRas proto-oncogene, GTPase)
- HSPB2 (heat shock protein family B (small) member 2)
- IKBKB (inhibitor of nuclear factor kappa B kinase subunit beta)
- IL1A (interleukin 1 alpha)
- IL1B (interleukin 1 beta)
- JUN (Jun proto-oncogene, AP-1 transcription factor subunit)
- KRAS (KRas proto-oncogene, GTPase)
- MAF (MAF bZIP transcription factor)
- MAP2K2 (mitogen-activated protein kinase kinase 2)
- MAP2K6 (mitogen-activated protein kinase kinase 6)
- MAP3K4 (mitogen-activated protein kinase kinase kinase 4)
- MAPK7 (mitogen-activated protein kinase 7)
- MAPKAPK2 (MAPK activated protein kinase 2)
- MAPT (microtubule associated protein tau)
- MEF2C (myocyte enhancer factor 2C)
- MOS (MOS proto-oncogene, serine/threonine kinase)
- MRAS (muscle RAS oncogene homolog)
- MYC (MYC proto-oncogene, bHLH transcription factor)
- NLK (nemo like kinase)
- PAK1 (p21 (RAC1) activated kinase 1)
- PAK2 (p21 (RAC1) activated kinase 2)
- PDGFB (platelet derived growth factor subunit B)
- PDGFRB (platelet derived growth factor receptor beta)
- PLA2G10 (phospholipase A2 group X)
- PPM1A (protein phosphatase, Mg2+/Mn2+ dependent 1A)
- PPP3CA (protein phosphatase 3 catalytic subunit alpha)
- PPP3CB (protein phosphatase 3 catalytic subunit beta)
- PPP3CC (protein phosphatase 3 catalytic subunit gamma)
- PPP3R2 (protein phosphatase 3 regulatory subunit B, beta)
- PRKACA (protein kinase cAMP-activated catalytic subunit alpha)
- PRKCE (protein kinase C epsilon)
- PRKCG (protein kinase C gamma)
- PRKCH (protein kinase C eta)
- PRKCZ (protein kinase C zeta)
- PTPN7 (protein tyrosine phosphatase non-receptor type 7)
- PTPRR (protein tyrosine phosphatase receptor type R)
- RAC2 (Rac family small GTPase 2)
- RAP1A (RAP1A, member of RAS oncogene family)
- RASA1 (RAS p21 protein activator 1)
- RASGRF2 (Ras protein specific guanine nucleotide releasing factor 2)
- SRF (serum response factor)
- TAOK2 (TAO kinase 2)
- TGFB2 (transforming growth factor beta 2)
- TGFBR1 (transforming growth factor beta receptor 1)
- TGFBR2 (transforming growth factor beta receptor 2)
- TMEM37 (transmembrane protein 37)
- TNF (tumor necrosis factor)

Study: PMC3030591
Link: https://pfocr.wikipathways.org/figures/PMC3030591__F4.html
